Gene list: 184 proteins up-regualated at 0h in SARS-CoV-2 infected cells from Bouhaddou et al. 2020
Species: Homo sapiens
Database: Enrichr library COVID-19 Related Gene Sets 2021
Set type: gene sets from coronavirus studies: infection signatures, host interactors and screen hits
Resource: https://maayanlab.cloud/covid19/

Genes (182):
ABCB1, ABCF1, ACACA, AHNAK, AKAP10, APC, ARHGAP29, ARHGEF11, ARHGEF12, ARMCX4, ATP2B1, BAG2, BAZ2A, BCL10, BCL9L, BET1, BYSL, C2CD2L, CAMSAP1, CBX3, CD2AP, CDK13, CDK14, CLASP2, COL15A1,
CPSF3, CTSL, CWC22, CXADR, DCLK1, DDX18, DDX39A, DDX54, DKC1, DLG5, DOCK7, DPF2, EEPD1, EFNB1, EIF3B, EIF4B, EPS8, EVA1A, EZR, FBL, FRMD4B, FRYL, FXR2, GAPVD1, GARS1,
GAS2L1, GIT1, GKAP1, GNL3L, GPATCH8, H2AX, HAVCR1, HDAC7, HIRIP3, HMGA1, HNRNPM, HSPB1, IFT43, ITPR3, ITSN1, KAT5, KDM2B, KIF13A, KRIT1, LAP3, LEO1, LMNA, LMNB2, LUZP1, MAGED2,
MAP1B, MAP3K2, MAP7D1, MATR3, MBD1, MCM7, MDC1, MED14, MPHOSPH10, MTFR1L, MYC, N4BP1, NADK, NCAPD2, NCOA5, NIBAN1, NIPBL, NKTR, NOP56, NSD3, NSRP1, OSBPL10, OSBPL6, OTUD7B, OXSR1,
PARD6B, PATJ, PCBP1, PDLIM7, PEA15, PEAK1, PHIP, PHKA1, PHLDB1, PITPNB, PLCB3, PLK1, PPM1B, PRKCD, PRKD2, PRKDC, PROSER2, PSMD11, PTK7, PYGL, R3HDM1, RALGAPA2, RASAL2, RBL2, RBM15,
RBM17, RETREG3, RHBDF2, RIF1, RNF2, RPLP1, RPS28, SACK1G, SAFB, SAFB2, SEC22B, SERBP1, SETD2, SF3B2, SIK1, SIK1B, SLAIN2, SLC18A3, SLC35H1, SMG8, SON, SORT1, SRRM1, SRRM2, SRSF1,
SRSF12, SRSF7, SRSF9, SSR3, SUDS3, SVIL, SYTL4, TBC1D15, TCP11L1, THRAP3, TJAP1, TLN1, TMEM184B, TMX1, TP53BP1, TRA2B, TRAPPC10, TTC7A, UBE4B, UBXN7, VPS26B, VPS35, WASHC2A, WASHC2C, WDHD1,
WDR13, ZBTB21, ZC3HC1, ZDHHC23, ZMYM3, ZMYND8, ZPR1
